Organism: Homo sapiens
Source: Orphanet rare diseases and associated genes

Associated genes (1):
- NUP188 (nucleoporin 188): disease-causing germline mutation(s), PMID:40859750

Disease: Sandestig-Stefanova syndrome
Identifier: ORPHA:729761
Parent terms: is a Other syndrome with a central nervous system malformation as a major feature; is a Structural developmental eye defect; is a Multiple congenital anomalies/dysmorphic syndrome-intellectual disability; is a Genetic multiple congenital anomalies/dysmorphic syndrome-intellectual disability; is a Syndromic genetic cataract
